ARID3B (AT-rich interaction domain 3B)
Homo sapiens, ChEA3 tissue library, muscle

Content: genes co-expressed with the factor in samples of this tissue

Co-expressed genes (299):
HIC2, TRIM71, SALL1, SINHCAF, SALL2, PHF21B, ISL1, PRTG, IGF2BP1, SLC2A3, KDM5B, RCOR2, FOXA3, TET1, TGIF2, SALL4, PCYT1B, DSG2, F11R, CCKBR, TMEM92, ACVR1B, GATA5, GGA2, PDK1,
VANGL2, PRKCZ, KIF5C, LINGO1, RPS6KA1, ARID3A, DIPK1B, NELFA, ARHGAP42, ZMYM3, EFNA3, FOXH1, KDM1A, RP13-726E6.2, BMP2, E2F5, DNMT3B, CAMSAP3, WDR86, TRIM24, STRBP, DNAJC6, LIX1, SETD5, GOLGA2P7,
PLEKHA8, RHPN2, UGT3A2, RALYL, KDM3A, DSC2, FAM169A, AFDN, PDK3, ASXL3, MEX3A, NSUN7, SGPP2, LIN28B, C2orf72, KCNMB4, CCNB1IP1, SEPTIN3, BAZ2A, TUBB2B, GRIP1, ZNF608, KIAA1958, RP11-113C12.4, ELFN1,
LMNTD2, FGFR3, CHRNA3, GPR19, NELL2, KRT19, LEF1, MACROH2A2, WNK3, SMARCC1, NPFFR2, RND2, CTTNBP2, FIGNL2, TMEFF1, MSX2, PTPRD, ELAPOR2, CCDC33, CBX2, MAML3, QPRT, EZR, CBL, CLDN6,
FOXP4, NIPSNAP1, SPSB4, PTH1R, DLG3, MDK, PFKFB4, ATP1B2, FGF10, FAM241B, KDM2B, USH1G, EFNA4, PRSS16, DAB1, LPAR2, PKP2, BAMBI, NR6A1, CXXC4, NOL4L, CCNJL, SRSF12, LHX8, TMEM88,
DSP, EPB41L3, DENND1C, JPH3, KRT8, FAM184A, CDH3, PI4KAP2, STK26, MYCN, CDC42BPG, NINL, CNNM1, UNC5C, RADIL, SHROOM2, FGF11, ZNF467, EFNA2, SLC7A3, SAP130, WASF1, SORD, HOOK1, ACVR2B,
WFIKKN1, PLPPR3, GTPBP1, LSR, ARL5B, KCNIP4, RAB38, BIK, RNF38, RTN4RL1, SLC2A1, FGF18, KCNN1, ZBBX, TEKT2, SMIM10L2A, AC010980.2, CRB2, ADCY8, CYFIP2, CLDN19, SERPINB9, GNAS, HAND1, CCNJ,
TAFA4, GATA4, KNDC1, ISOC1, CCDC160, DTNB, PPP1R13B, CREM, TDRP, SSC4D, ZBTB39, ADD2, PLAGL2, YY1, ALX1, DHRS13, FIGN, ATP1A1, MCRIP2P1, FUT5, NCKIPSD, ODAM, CPSF1P1, FAM117B, REEP6,
RP11-561C5.4, ARID1A, ZSWIM5, NEFL, PBX3, UNC119, UNC93A, SKIDA1, STX3, NETO1, RBPMS2, RNF44, MAP3K9, HCN4, EFNA1, PLEKHG4B, DLL3, PLEKHH1, ETNK2, CGN, MAPK4, XRCC1, ZMAT4, MGAT3, DOK4,
ISYNA1, ZIC3, DUSP9, SPMIP4, IGF2BP3, RNMT, C1orf226, EPHA8, ZC4H2, PHF21A, GALNT8, FBN2, SP6, SGPL1, MAP3K1, ZCCHC3, CTPS2, PFKP, ELAVL1, BCL9, TBX20, AFF2, BAIAP2L1, TMEM125, ARHGAP19,
NONO, KRT18, EFNB3, OR5BH1P, LRRN4, BEX4, HID1, C19orf67, CHKA, LRFN1, OTX2, IST1, HK2, SIAH2, TMEM200C, RAB11FIP4, CHD7, MPP2, SLC2A14, ZNF74, GFY, NUDT4, SPINT2, KIF26A, TOMM20,
FGFR2, DCAKD, RYBP, F2, MLLT3, MSANTD3-TMEFF1, ARHGAP45, GJA3, PCDH7, CELSR3, NKX2-6, PRSS8, KLHL14, RAB25, SCML2, TMEM41A, C20orf96, GPI, GAD1, WBP11, FRMD4B, RAB20, PHF6, LYN
